Organism: Danio rerio
Source: FishEnrichr library Phenotype GeneRIF
Set type: genes linked to the term through PubMed papers that mention both

Genes (14):
- blvra (biliverdin reductase A)
- blvrb (biliverdin reductase B)
- elavl1a (ELAV like RNA binding protein 1a)
- etsrp (ETS1-related protein)
- fli1 (Fli-1 proto-oncogene, ETS transcription factor)
- gata1a (GATA binding protein 1a)
- gfi1b (growth factor independent 1B transcriptional repressor)
- hmox1a (heme oxygenase 1a)
- hoxb4a (homeobox B4a)
- lef1 (lymphoid enhancer binding factor 1)
- mpx (myeloid-specific peroxidase)
- ptpn9a (protein tyrosine phosphatase non-receptor type 9a)
- rpl5a (ribosomal protein L5a)
- stat3 (signal transducer and activator of transcription 3 (acute-phase response factor))

Gene set: primitive erythrocyte differentiation
